Kinase: TSSK1 (testis specific serine kinase 1B)
Species: Homo sapiens
Database: KEA3, The Kinase Library library
Content: substrates predicted from peptide-array kinase motifs

Predicted substrates (820):
ARHGAP32, NCBP2, ATOSB, RARA, ARAP3, AKAP10, RGS3, C2CD2, GPATCH2, KRCC1, RFFL, SLC14A2, DNAJC21, APC, HCN1, HECW2, MATR3, RANBP2, URB1, MAGED2, CREBBP, TUBA4A, SLX4, TASOR2, PTPN7,
PPP1R3D, KIF23, BOD1L1, NF1, CERK, SYNJ2BP, NHSL3, NCOA6, SETMAR, PRRC2C, SF1, NCOR2, PPP1R7, PRKD3, MKNK1, LAYN, ERCC6L, PEX3, SIK3, RBM12B, SOX5, IQGAP3, PLS3, ARHGEF2, KCNK3,
GABRB3, BMAL1, MMP1, HERC1, SNRK, ITGB3BP, ARHGAP29, ZNF84, MAP3K7, VPS9D1, EPB41L2, CAMK2G, STAR, PCNT, FAM53B, ASXL2, CDK13, KLC4, ATAD2, ARAP2, AATF, HNRNPK, MID2, RTN4, ARHGEF12,
DAP3, SP140, SOWAHB, TACC2, SHROOM1, SHANK3, PPP2R5A, RAP1GAP2, CASP9, NOAZFP, SH2B3, ZDHHC5, EPN2, RPS28, CBY1, SLF2, CUEDC1, KATNIP, PRAG1, PLCD3, SRGAP3, NOP58, KLC1, PPFIBP1, SLC20A2,
TFAP2A, LYSMD1, RHOA, SPATS2L, TRAK2, SPAG9, DDX28, NFRKB, DDX54, KANK2, DKC1, EXOC7, PANK2, TPI1, TRIM65, INCENP, PTPDC1, PIGB, CLIP1, TMEM100, ARHGAP6, PRR5, TTN, ARID5B, FHOD1,
GOLM2, RIMS2, TP53I11, PLCH1, SMARCA2, DMXL1, SOX6, CDC5L, DMTN, WDR62, EPB41L4A, EIF4G2, SAMM50, CADPS, ERBB3, PIK3R1, CYP7B1, GP1BA, TOP2A, TIAM1, PPP1R13L, DMWD, CAVIN2, EML3, SRSF10,
PREX1, KIF2B, PLD1, CDK5R1, JAKMIP3, TNNI3, EGFR, WDR46, SNX8, USP34, DSP, CCDC18, FGD1, KDM3B, PSMA1, CDR2, TRIP10, NLRP3, EPB41, CCDC124, MAP7D1, HNRNPC, NOSIP, SSH1, MYO19,
CLASP2, ARHGAP30, ARHGAP39, MDC1, SHROOM3, MTSS1, KANK1, PBRM1, HDAC4, SSH3, PDP2, JPH3, GATA6, GTF2F1, GEM, TJP2, ARHGAP22, SLK, RECQL4, E2F7, MRPL17, ATRX, MAST2, EIF4G1, RNF169,
ZNF318, PARD3B, RRAD, GNA13, SPG11, WASHC2A, ARHGAP27, CTNND1, HNRNPCL1, ARHGAP19, CHD4, DONSON, HNRNPCL3, RAB11FIP2, CUL5, HNRNPA2B1, TNS3, CHRNA4, UBE2O, CHORDC1, TFAM, IRS1, MGLL, ENDOG, DCLRE1C,
SH3BP4, KLHDC7B, PLPP2, MFF, RHBDF2, KCNQ5, SMTNL2, TNFRSF10A, RIF1, MAP4K2, CHMP1A, ZNF280D, DUSP9, ITSN1, LRRC47, PI4KB, SPHK2, GEMIN5, SPN, CARMIL2, MTCL1, MYO1F, LSMEM1, EVL, LRRC8A,
URI1, OSBP, CEP131, DENND1A, USP40, HIPK2, SH3RF1, SRP9, TRAPPC10, SRSF2, SLC39A3, SUPT16H, PALM2AKAP2, PHC2, NET1, NUP98, WASF1, SCD, KCMF1, OTOP3, COPB1, TBX15, MAP4K3, FAM193A, MISP3,
MAPRE2, LRRFIP2, DOK3, SIGLEC7, REPS2, EPS8L2, CDC25A, ELFN1, GRM7, ARFGAP2, TROAP, CHD1, BLTP1, ATF1, VTI1B, KLC2, U2SURP, ADGRG7, TRAK1, PRRT3, DENND3, ZNF462, CTTNBP2, IL9R, FADD,
CENPC, LSM7, LARP1, BLTP2, RBM15, MAST3, REM2, RPH3A, DCAF10, DENND2C, SP100, SUCO, CDR2L, FAM76B, ARHGAP45, MYO9A, TAPT1, SHANK2, SLC24A2, RCSD1, TMEM201, PSD3, RIMS3, NCAPH, GIT1,
MINDY4, MYG1, PNPLA2, POM121, SH3RF3, PIKFYVE, ZFC3H1, SLC8A2, BEND3, SASH3, RPL7, POF1B, RND3, ARHGAP11A, PARP1, PHC3, TBC1D4, CCDC91, ISYNA1, CAPN1, FRYL, PDE3B, BIN2, PRR14, CSF2RB,
HNF4A, TMEM214, KMT2C, UBR4, THOP1, KCNN3, PCTP, SELENON, AMOTL1, TUBGCP2, MCOLN2, OCRL, PRKD2, APC2, SPECC1, RELCH, KNL1, SYNPO2, SACK1B, STX12, RPTOR, MID1, LRRC8B, KCNA5, SRF,
RBM34, UBE2T, TJP3, APOBEC3B, PLK1, MTCL2, RARG, TOR4A, CDCA7L, NADK, APBB2, GOLGA5, CFTR, ATF7IP, DUOX1, ACTN4, DRD3, YLPM1, CLASP1, GOPC, TRPM7, STX1A, JAKMIP2, NOLC1, PAPOLG,
PPIP5K2, APTX, KIF1C, KIDINS220, NFATC1, PATJ, MTMR3, FRMPD3, TRPV1, PAK3, PCDH12, NCAPH2, PLA2G4C, CCNY, ZFP36L2, SYTL2, PRAM1, PIP5K1A, ZNF106, PFKFB3, ABI1, MYLK, PAGE2, CPSF4, UIMC1,
MISP, ARHGEF7, NFE2L2, ZMYM4, PHF12, PRR12, TASOR, RB1CC1, SHROOM2, POU5F1, TAB2, VGLL4, CREB1, HIVEP3, PPP1R12A, ATAD5, CARD11, TERF2IP, SPEG, DUSP7, MAP4K1, BRCA2, ABI2, ATP2B1, TBC1D22B,
DDB2, ZNF609, ORC1, AJM1, SYNJ1, PELI1, UVSSA, SCN5A, PRKAR1B, PLEKHM3, RIN2, RIPK2, ACACB, ITPRID2, SIPA1L3, TRIT1, BPTF, MAPKBP1, HNRNPA0, FAM91A1, USP8, MYOM3, PREX2, SENP6, ACTN1,
NOL10, DAPK1, TRA2A, MBOAT2, EP300, RBM14, SHROOM4, TRMT5, KIFC1, SYT6, DPH7, MCM9, PRRC2A, ASPM, RNF111, HNRNPCL2, MLLT3, LRMDA, POM121C, HNRNPCL4, SNAI1, UBR1, TEX2, MYO5A, SGO1,
STIM1, TAOK1, REXO2, SYNJ2BP-COX16, PALLD, KDM5C, ECT2, SACK1G, ARHGAP31, BLTP3A, DLGAP4, ARHGAP23, ZBTB44, C2CD5, RAPGEF6, CDC25C, MLKL, ALDOA, R3HDM1, MAPT, SCN8A, PGM5, WNK1, RABEP1, SRRM2,
DLG4, FGD6, KIF11, TLN1, PDZD7, CDK9, LYL1, RNF157, ENTREP3, CDK18, NCOR1, SLC39A10, PPP4R3A, CEP41, PRDM2, RAB18, MTFR1L, DENND4C, CLK3, SGSM1, GOLGB1, CDC27, MAP4, USP37, CAMKK1,
MARK1, JPH2, GEMIN2, TP53RK, PDE11A, FOXN2, YJU2B, ABLIM1, PML, SLC45A4, XIRP1, PLEC, GPR15, CD22, THRAP3, RASAL3, DGKZ, PPP1R8, ULK1, ACTN3, BSN, SENP2, ALPK2, ZC3H13, ARHGAP15,
ERBIN, SLC24A3, STAT2, SYN1, PSD4, METAP2, EIF3D, AKAP5, CCDC88A, TMEM237, RASIP1, GGA2, PLEKHA6, PIK3R5, MARK3, PIEZO1, BCL9L, CALCOCO1, GRIN2B, FNDC3B, ARHGAP21, UQCRC1, ABR, PRKD1, GLI1,
NOTCH2, SLC18B1, SCLT1, HERC4, MAP3K2, TNFAIP2, CHRM1, SCN7A, CTCF, SYNE2, GCLM, GPR174, BCR, TRIM22, PROX1, CTDSPL2, JAKMIP1, DOCK5, SON, FHIP1B, REPS1, KCNK9, ITSN2, RIMS1, MS4A1,
TRIP12, NPR1, CAMSAP3, CDC26, NHS, ARK2N, MGA, ERC1, PLCH2, ADRB1, NIN, CAMK2A, SIPA1L2, SPECC1L, ALPK3, ABLIM3, TKFC, TMCC3, PXK, RSBN1, ZNRF2, EPPK1, KCTD20, MYO7B, RPL13,
HMGB1, TTC4, TBC1D14, SENP7, CDC42EP4, LDB1, PHF6, SMC5, CEP57, LRFN1, RALY, PTPN13, BRPF1, CDK17, OSTM1, TRIM32, FYTTD1, IPCEF1, EXOC2, PKP1, FGF13, KIAA1217, BAIAP2L2, STRN3, PGM1,
DLC1, HDAC5, SPAST, USP13, MYO18A, FAM107B, GTF2I, TDRP, FLNA, LRP2, KCNH2, MYH11, SHANK1, PHLPP2, ISCU, CEP112, RBM22, CAMKK2, NSD3, CAMSAP1, SLC20A1, PPP1R12C, INPP5F, FAM219A, RGCC,
CKAP5, TLK1, MAP3K20, BICC1, BAHD1, MEX3C, CEP170, NAV1, PCBP1, WASHC2C, TRPM2, RAB11FIP1, KCNB2, AFAP1L2, LTF, GAS2L1, MLLT10, TUBA1B, GPSM2, DENND6A, ARHGEF17, TP53BP2, CEP170B, SAMSN1, IQCE,
RRM1, HID1, SZRD1, TBC1D10C, PHLDB2, TTBK2, DELE1, FAM171B, NOP2, PLEKHG3, KMT2D, BRWD1, NIFK, EPS8L1, KDM3A, NAV2, CUX1, CCDC88B, DST, AHNAK, MACF1, NCK1, WDR44, FOXK2, OSBPL10,
MAST4, HDAC9, ITPR3, SKIC2, PKP3, DSN1, PHLDB1, ARHGAP20, GALNT2, RACGAP1, HMGCR, RASGRP2, WDFY3, CAMK2D, RAP1B, MTUS1, ADRA1A, PKP2, MLIP, PRR36, GABRB1, CGN, AKAP12, RGS12, THOC2,
OSBPL11, ACTN2, TP53BP1, FRMD8, GOLM1, SCEL, PI4KA, FCHO2, CECR2, CDKN1B, KLC3, FAM199X, ADGRG2, DOCK7, GTSE1, PPP1R12B, RUSC2, KRAS, ABCB1, NEMF, MB21D2, PPP4R3B, CACNA1C, LNX1, CERT1,
SLC39A11, POLA1, FNIP1, KIAA1614, PLEKHM2, CHERP, CTNND2, RRP1B, CNN3, TCF20, TMEM9B, AMOTL2, NCAPD3, NOP56, FBXL4, KIF27, DNMBP, CORO7, NEK3, PAK6
